DrugBank Drug Targets
Organism: Homo sapiens
Source: Harmonizome
Sets of proteins targeted by drugs by manual literature curation

## Alfentanil
A member of the class of piperidines that is piperidine having a 2-(4-ethyl-5-oxo-4,5-dihydro-1H-tetrazol-1-yl)ethyl group at the 1-position as well as N-phenylpropanamido- and methoxymethyl groups at the 4-position. (Chemical Entities of Biological Interest Ontology, CHEBI_2569)
Genes: ALB, CYP3A5, CYP3A7, OPRM1, ORM1

## 4-NITRO-BENZYLPHOSPHONOBUTANOYL-GLYCINE
Genes: IGHG1, IGHG2

## Liraglutide
Genes: DPP4, GLP1R, MME

## Ribostamycin
An amino cyclitol glycoside that is 4,6-diaminocyclohexane-1,2,3-triol having a 2,6-diamino-2,6-dideoxy-alpha-D-glucosyl residue attached at position 1 and a beta-D-ribosyl residue attached at position 2. It is an antibiotic produced by Streptomyces ribosidificus (formerly S. thermoflavus). (Chemical Entities of Biological Interest Ontology, CHEBI_45257)
Genes: P4HB

## Sitagliptin
A triazolopyrazine that exhibits hypoglycemic activity. (Chemical Entities of Biological Interest Ontology, CHEBI_40237)
Genes: DPP4

## 3-(9-HYDROXY-1,3-DIOXO-4-PHENYL-2,3-DIHYDROPYRROLO[3,4-C]CARBAZOL-6(1H)-YL)PROPANOIC ACID
Genes: WEE1

## TG100801
Genes: CSK, FLT1, FLT4, KDR

## DG031
Genes: ALOX5AP

## (S)-Des-Me-Ampa
Genes: GRIA2

## Heparin
A highly sulfated linear glycosaminoglycan comprising complex patterns of uronic acid-(1->4)-D-glucosamine repeating subunits. Used as an injectable anticoagulant, it has the highest negative charge density of any known biological molecule. (Chemical Entities of Biological Interest Ontology, CHEBI_28304)
Genes: F10, HPSE, SELP, SERPINC1

## Purvalanol A
A purvalanol that has formula C19H25ClN6O. (Chemical Entities of Biological Interest Ontology, CHEBI_47600)
Genes: CSNK1G3, RPS6KA1, SRC

## 2-Phospho-D-Glyceric Acid
A 2-Phosphoglyceric acid in which the glyceric acid moiety has D (R) configuration. (Chemical Entities of Biological Interest Ontology, CHEBI_17835)
Genes: ENO3

## Bacitracin
A mixture of at least nine closely related homodetic cyclic peptides produced by Bacillus subtilis and B. licheniformis, which is particularly active against Gram-positive bacteria. (Chemical Entities of Biological Interest Ontology, CHEBI_28669)
Genes: A2M, IDE

## M-(N,N,N-Trimethylammonio)-2,2,2-Trifluoro-1,1-Dihydroxyethylbenzene
Genes: ACHE

## Ovalicin
Genes: METAP1, METAP2

## Cyclic Guanosine Monophosphate
Genes: HCN2, PDE2A, PRKAR1A, SLC22A6

## N5-(1-Imino-3-Butenyl)-L-Ornithine
Genes: NOS1

## Quinethazone
Genes: CA1, CA2, SLC12A1, SLC12A2, SLC12A3

## Pyrithiamine Pyrophosphate
A pyridinium ion that is the O-pyrophosphoryl derivative of pyrithiamine. (Chemical Entities of Biological Interest Ontology, CHEBI_45395)
Genes: TPK1

## Lorcaserin
Genes: CYP1A1, CYP2A6, CYP2B6, FMO1, HTR2C

## Captodiame
Genes: DRD3, HTR2C, SIGMAR1

## Trisalicylate-choline
Genes: PTGS1, PTGS2

## 3-Phosphoglycerol
Genes: ALDOB, PFKFB1

## Arachidonic Acid
A long-chain fatty acid that is a C20, polyunsaturated fatty acid having four (Z)-double bonds at positions 5, 8, 11 and 14. (Chemical Entities of Biological Interest Ontology, CHEBI_15843)
Genes: ALB, FABP2, FABP4, PTGS1, SLCO2A1

## Cyclothiazide
Genes: CA1, CA2, CA4, FXYD2, SLC22A6

## Tocainide
Genes: ALB, SCN5A

## Androstanedione
Genes: HSD17B1

## Alvimopan
Genes: OPRD1, OPRK1, OPRM1

## 2-O-(4'-AMIDINOPHENYL)-5-O-(3''-AMIDINOPHENYL)-1,4:3,6-DIANHYDRO-D-SORBITOL
Genes: PRSS1

## Lintitript
Genes: CCKAR

